Organism: Homo sapiens
Source: Harmonizome dataset CTD Gene-Disease Associations
Set type: disease
Association: gene-disease associations by manual literature curation
Measurement: association by literature curation

Genes (14):
- PTH (parathyroid hormone)
- POMC (proopiomelanocortin)
- SLC34A1 (solute carrier family 34 member 1)
- VDR (vitamin D receptor)
- CYP24A1 (cytochrome P450 family 24 subfamily A member 1)
- CYP27B1 (cytochrome P450 family 27 subfamily B member 1)
- REN (renin)
- TRPV5 (transient receptor potential cation channel subfamily V member 5)
- TNFSF11 (TNF superfamily member 11)
- IL10 (interleukin 10)
- TGFB1 (transforming growth factor beta 1)
- PTGS1 (prostaglandin-endoperoxide synthase 1)
- IFNG (interferon gamma)
- TGFBR2 (transforming growth factor beta receptor 2)

Gene list: Hypercalciuria
Link: http://ctdbase.org/detail.go?type=disease&acc=MESH:D053565
